Tryptophan 5-hydroxylase (TPH)
Therapeutic Target Database, clinical trial target

Class: Paired donor oxygen oxidoreductase

Drugs by highest clinical status
Phase 2: LX-1031 (inhibitor)
